Organism: Homo sapiens
Source: DSigDB
Evidence: PubChem bioassay activity

Targets (2):
- NR1H4 (nuclear receptor subfamily 1 group H member 4)
- NR1I2 (nuclear receptor subfamily 1 group I member 2): Potency 28.1838 uM

Compound: BIFENTHRIN
